Organism: Homo sapiens
Source: Enrichr library Enrichr Users Contributed Lists 2020
Set type: gene lists contributed by users
Resource: https://maayanlab.cloud/Enrichr

Genes (364):
ABHD17C, ACKR3, ACTR1B, ACVR1C, ACVRL1, ADAMTS14, ADAMTS15, ADD3, AEN, AHSA1, AKAP12, AKR1B10, AKR1B15, AKR1C1, AKR1C2, AKR1C3, AKR1C4, ALDH1A3, ALDH3B1, AMD1, ANG, ANGPTL4, ANKRD1, APLN, ARC,
ARHGAP35, ARHGDIG, ARNT2, ARRDC1, ARTN, ASNS, ATF3, ATP6V0A2, ATP6V0D2, BAG3, BCAM, C1QL1, C1QTNF1, C1R, C1RL, C2, C4A, C4B, C4B_2, CA12, CA2, CA9, CACNA1A, CACYBP, CAV1,
CCDC71L, CCL20, CCL5, CD22, CDC25A, CDKN2AIP, CEBPD, CES2, CES3, CFAP44, CFB, CHAC1, CHORDC1, CHST15, CLDN1, CLDN4, CNTNAP1, COL5A1, COL8A1, CPD, CRABP2, CRYAB, CSF2, CSF3, CSGALNACT1,
CTDSP1, CXCL1, CXCL2, CXCL3, CXCR4, CYTH4, DDR1, DHRS3, DKK1, DNAJB1, DNAJB4, DPYD, DTNA, DUSP2, DUSP5, E2F4, EBNA1BP2, EDN2, EEF1A2, EGLN3, EHMT1, ELF3, ENTPD4, EYA4, F3,
FAM20C, FAM234A, FAT4, FBLN7, FBXO16, FBXO30, FER1L4, FKBP5, FN1, FUCA1, GADD45A, GALNT2, GCLM, GCNT2, GEM, GIPC2, GJA1, GLRX2, GLRX3, GNPDA1, GOT1, GPAT3, GPC6, GRIK4, GYS1,
H6PD, HAL, HDAC9, HEG1, HES1, HILPDA, HK2, HLA-DRA, HMOX1, HSPB1, HSPB8, HSPD1, HSPH1, ICAM1, ICOSLG, ID1, ID2, IDH1, IER5, IGFBP3, IGFBP6, IL1B, IL1RAP, IL4R, IL6,
INSIG2, IQGAP3, ITGA5, ITPRIP, IZUMO4, JUP, KCTD11, KDM4B, KLF15, KLHL21, KRT17, KRT19, LAMA4, LAMB3, LAMP3, LCN10, LCN12, LCN6, LCP1, LDHA, LDHD, LGALS1, LIMA1, LIN52, LOX,
LOXL2, LOXL4, LPAR1, LRG1, LRRC69, LTBP1, LTBP3, MAN1A1, MAP1B, MAP2, MARS2, MB, MC1R, ME1, METTL2A, METTL2B, MFNG, MGST1, MIR147B, MIR22, MIR221, MIR222, MIR22HG, MLYCD, MNMIP1,
MOB3A, MPZL2, MRC2, MRPL18, MX1, MX2, MXI1, MYADM, NAV3, NCKIPSD, NDNF, NDRG2, NEBL, NEDD9, NGF, NLGN2, NNMT, NOG, NR2F2, OAF, OAS3, OSGIN1, OTUD1, OTUD6B, P4HA1,
PAG1, PAK1IP1, PARP3, PCBP3, PDGFB, PDZK1IP1, PFKFB3, PFKFB4, PFKL, PGAM1, PGAM4, PGF, PGK1, PHLDA1, PHLDA2, PKP3, PLAC8, PLAT, PLEKHA2, PLIN5, PLK2, PLOD1, PLOD2, PNCK, PNPT1,
POPDC3, PPFIA4, PPIF, PPP1R3B, PRICKLE2, PRMT3, PROM1, PSAT1, PTGS2, PTPRH, RAMP1, RARA, RASD1, RASD2, RASSF2, RCBTB1, RFK, RGS2, RHBDF2, RN7SK, RNASE4, RND3, RNF144B, RRAD, RRAS,
SAA1, SAA2, SAA3P, SAA4, SACK1A, SCRT2, SEMA3C, SEMA4B, SERINC2, SERPINA1, SERPINA3, SERPINA5, SERPINB1, SERPINB3, SERPINB4, SERPINB9, SERPINH1, SESN2, SFXN3, SH3BP2, SIDT1, SIGMAR1, SIRPB1, SIRPD, SIRPG,
SLC25A33, SLC26A6, SLC26A7, SLC2A1, SLC30A1, SLC3A2, SLC6A8, SLC7A11, SLCO2B1, SLPI, SNAI1, SNAI2, SOCS3, SPAG4, SPRY4, SRXN1, ST3GAL5, STC1, STEAP3, STIP1, STMN3, SUN3, SYT12, TAGLN2, TCAF2,
TCAF2C, TCF25, TGFBR2, TGM2, THBD, TIMCC, TIMP3, TINAGL1, TMEM38B, TMEM45A, TNC, TNFAIP6, TNFRSF12A, TNFRSF1B, TNFSF10, TNS1, TPBG, TPCN1, TREM1, TRIM16, TRIM16L, TRIM29, TSC22D3, TUBB3, TXNRD1,
UBB, UCN2, UGP2, VEGFA, VIPR1, VNN1, VWA1, WT1, XAF1, ZFAND2A, ZMYM3, ZMYND8, ZNF395, ZNF429

Gene set: GL cancer
